Capra hircus: curated Gene Ontology annotations (part 1 of 2)
Source: UniProt-GOA
Evidence codes: EXP inferred from experiment; IDA direct assay; IEP expression pattern; IMP mutant phenotype; IPI physical interaction; ISS sequence or structural similarity; NAS non-traceable author statement

2-iminobutanoate deaminase activity (molecular function, GO:0120242)
- RIDA (2-iminobutanoate/2-iminopropanoate deaminase): enables, ISS

2-iminopropanoate deaminase activity (molecular function, GO:0120243)
- RIDA: enables, ISS

5'-deoxyribose-5-phosphate lyase activity (molecular function, GO:0051575)
- HMGI-C (HMGI family protein HMGI-C): enables, ISS

C-X-C chemokine binding (molecular function, GO:0019958)
- CXCR3 (C-X-C chemokine receptor type 3): enables, ISS

C2H2 zinc finger domain binding (molecular function, GO:0070742)
- HMGI-C: enables, ISS

CCR6 chemokine receptor binding (molecular function, GO:0031731)
- DEFB1 (Beta-defensin 1): enables, ISS

D-mannose binding (molecular function, GO:0005537)
- ACR (Acrosin): enables, ISS

DNA binding (molecular function, GO:0003677)
- FOXL2 (Forkhead box protein L2): enables, ISS
- PPARGC1A (Peroxisome proliferator-activated receptor gamma coactivator 1-alpha): enables, ISS

DNA binding, bending (molecular function, GO:0008301)
- HMGI-C: enables, ISS

DNA-(apurinic or apyrimidinic site) endonuclease activity (molecular function, GO:0003906)
- HMGI-C: enables, ISS

DNA-binding transcription factor activity (molecular function, GO:0003700)
- FOXL2: enables, ISS; enables, IDA PMID:16720712

G protein activity (molecular function, GO:0003925)
- ADRB3 (Beta-3 adrenergic receptor): enables, ISS

MH1 domain binding (molecular function, GO:0035501)
- HMGI-C: enables, ISS

MH2 domain binding (molecular function, GO:0035500)
- HMGI-C: enables, ISS

N-acetylglucosamine-6-sulfatase activity (molecular function, GO:0008449)
- GNS (N-acetylglucosamine-6-sulfatase): enables, ISS

NADH dehydrogenase (ubiquinone) activity (molecular function, GO:0008137)
- MT-ND4L (NADH-ubiquinone oxidoreductase chain 4L): enables, ISS
- MT-ND2 (NADH-ubiquinone oxidoreductase chain 2): enables, ISS

RNA endonuclease activity producing 3'-phosphomonoesters, hydrolytic mechanism (molecular function, GO:0016892)
- RIDA: enables, ISS

amidase activity (molecular function, GO:0004040)
- ACR: enables, ISS

aromatase activity (molecular function, GO:0070330)
- CYP19A1 (Aromatase): enables, ISS

beta-adrenergic receptor activity (molecular function, GO:0004939)
- ADRB3: enables, ISS

beta-mannosidase activity (molecular function, GO:0004567)
- MANBA (Beta-mannosidase): enables, ISS

beta3-adrenergic receptor activity (molecular function, GO:0015052)
- ADRB3: enables, ISS

cAMP response element binding (molecular function, GO:0035497)
- HMGI-C: enables, ISS

calcium ion binding (molecular function, GO:0005509)
- TNNC1 (Troponin C, slow skeletal and cardiac muscles): enables, ISS
- A5JST3 (Translationally-controlled tumor protein): enables, ISS
- LPO (Lactoperoxidase): enables, IDA PMID:18191143; enables, IDA PMID:27398304

chitin binding (molecular function, GO:0008061)
- CHI3L1 (Chitinase-3-like protein 1): enables, ISS

cholesterol monooxygenase (side-chain-cleaving) activity (molecular function, GO:0008386)
- CYP11A1 (Cholesterol side-chain cleavage enzyme, mitochondrial): enables, ISS

chromatin DNA binding (molecular function, GO:0031490)
- PPARGC1A: enables, ISS

cis-regulatory region sequence-specific DNA binding (molecular function, GO:0000987)
- Pou5f1 (POU domain protein): enables, ISS

copper ion binding (molecular function, GO:0005507)
- IL1A (Interleukin-1 alpha): enables, ISS
- PRNP (Major prion protein): enables, ISS

cyclin-dependent protein serine/threonine kinase activity (molecular function, GO:0004693)
- cdk2 (Cyclin-dependent kinase 2): enables, ISS

cysteine-type endopeptidase inhibitor activity (molecular function, GO:0004869)
- P84911 (Cystatin-1): enables, IDA PMID:16257555
- P84910 (Cystatin-2): enables, IDA PMID:16257555

cysteine-type endopeptidase regulator activity involved in apoptotic process (molecular function, GO:0043028)
- FOXL2: enables, ISS

cytochrome-c oxidase activity (molecular function, GO:0004129)
- MT-CO2 (Cytochrome c oxidase subunit 2): enables, ISS; contributes to, ISS
- MT-CO1 (Cytochrome c oxidase subunit 1): enables, ISS; contributes to, ISS

cytokine activity (molecular function, GO:0005125)
- IL18 (Interleukin-18): enables, ISS

cytokine binding (molecular function, GO:0019955)
- KIT (Mast/stem cell growth factor receptor Kit): enables, ISS
- Pou5f1: enables, ISS

estrogen 2-hydroxylase activity (molecular function, GO:0101021)
- CYP19A1: enables, ISS

eukaryotic initiation factor 4E binding (molecular function, GO:0008190)
- 4E-BP1: enables, ISS

follicle-stimulating hormone activity (molecular function, GO:0016913)
- FSHB (Follitropin subunit beta): enables, ISS
- CGA (Glycoprotein hormones alpha chain): enables, ISS

fucose binding (molecular function, GO:0042806)
- ACR: enables, ISS

ghrelin receptor binding (molecular function, GO:0031768)
- GHRL (Appetite-regulating hormone): enables, ISS

glutathione transferase activity (molecular function, GO:0004364)
- GSTP1 (Glutathione S-transferase P): enables, ISS
- Q9MZB4 (Glutathione S-transferase): enables, IDA PMID:11973347

growth hormone-releasing hormone activity (molecular function, GO:0016608)
- GHRL: enables, ISS

heme binding (molecular function, GO:0020037)
- CYP17A1 (Steroid 17-alpha-hydroxylase/17,20 lyase): enables, ISS
- CYP11A1: enables, ISS
- CYP19A1: enables, ISS
- LPO: enables, IDA PMID:18191143; enables, IDA PMID:27398304

hormone activity (molecular function, GO:0005179)
- BGLAP (Osteocalcin): enables, ISS
- GHRL: enables, ISS

identical protein binding (molecular function, GO:0042802)
- LGB (Beta-lactoglobulin): enables, IPI with UniProtKB:P02756 PMID:25241165
- MSTN (Growth/differentiation factor 8): enables, ISS
- DEFB1: enables, ISS

insulin-like growth factor binding (molecular function, GO:0005520)
- IGF-IR (Tyrosine-protein kinase receptor): enables, ISS

insulin-like growth factor receptor binding (molecular function, GO:0005159)
- IGF1 (Insulin-like growth factor 1): enables, ISS

integrin binding (molecular function, GO:0005178)
- IL1B (Interleukin-1 beta): enables, ISS

interleukin-18 receptor binding (molecular function, GO:0045515)
- IL18: enables, ISS

iron ion binding (molecular function, GO:0005506)
- SCD (Stearoyl-CoA desaturase): enables, ISS

lactoperoxidase activity (molecular function, GO:0140825)
- LPO: enables, ISS

lipoprotein lipase activity (molecular function, GO:0004465)
- H9E8W0 (Lipoprotein lipase): enables, ISS
- LPL (Lipoprotein lipase): enables, ISS

mRNA binding (molecular function, GO:0003729)
- RIDA: enables, ISS

minor groove of adenine-thymine-rich DNA binding (molecular function, GO:0003680)
- HMGI-C: enables, ISS

neuropeptide hormone activity (molecular function, GO:0005184)
- VIP (Vasoactive intestinal peptide): enables, ISS

nitric-oxide synthase activity (molecular function, GO:0004517)
- NOS2 (Nitric oxide synthase, inducible): enables, ISS

nitrite reductase activity (molecular function, GO:0098809)
- MB (Myoglobin): enables, ISS

norepinephrine binding (molecular function, GO:0051380)
- ADRB3: contributes to, ISS

nucleosomal DNA binding (molecular function, GO:0031492)
- HMGI-C: enables, ISS

osmolarity-sensing monoatomic cation channel activity (molecular function, GO:1990760)
- TMEM63A (Mechanosensitive cation channel TMEM63A): enables, ISS

oxidoreductase activity (molecular function, GO:0016491)
- SCD: enables, ISS

oxygen carrier activity (molecular function, GO:0005344)
- MB: enables, ISS

palmitoyl-CoA 9-desaturase activity (molecular function, GO:0032896)
- SCD: enables, ISS

peroxidase activity (molecular function, GO:0004601)
- MB: enables, ISS
- LPO: enables, ISS (has input hydrogen peroxide; has input thiocyanate; has output water; has output hypothiocyanous acid); enables, IDA PMID:18191143; enables, IDA PMID:27398304

prolactin receptor binding (molecular function, GO:0005148)
- PRL (Prolactin): enables, ISS

protein binding (molecular function, GO:0005515)
- Q9MZB4: enables, IPI with UniProtKB:E5FYG5 PMID:11973347
- TMEM147 (BOS complex subunit TMEM147): enables, IPI with UniProtKB:O44126 PMID:28870237; enables, IPI with UniProtKB:O44126 PMID:27337943
- TGF beta (Transforming growth factor beta): enables, ISS
- ZP3 (Zona pellucida protein C): enables, IPI with UniProtKB:Q9MZB4 PMID:11973347
- TMEM63A: enables, IPI with UniProtKB:O44126 PMID:25879191

protein heterodimerization activity (molecular function, GO:0046982)
- KRT25 (Keratin, type I cytoskeletal 25): enables, ISS

protein tyrosine kinase activator activity (molecular function, GO:0030296)
- GHRL: enables, ISS

proton channel activity (molecular function, GO:0015252)
- MT-ATP6 (ATP synthase F(0) complex subunit a): enables, ISS

ribosomal large subunit binding (molecular function, GO:0043023)
- RBM3 (RNA-binding protein 3): enables, ISS

ribosome binding (molecular function, GO:0043022)
- TMEM147: enables, ISS

serine-type endopeptidase activity (molecular function, GO:0004252)
- PROC (Vitamin K-dependent protein C): enables, ISS
- ACR: enables, IDA PMID:2930460; enables, ISS

serine-type peptidase activity (molecular function, GO:0008236)
- ACR: enables, ISS

signaling receptor activity (molecular function, GO:0038023)
- CXCR3: enables, ISS

stearoyl-CoA 9-desaturase activity (molecular function, GO:0004768)
- SCD: enables, ISS

steroid 17-alpha-monooxygenase activity (molecular function, GO:0004508)
- CYP17A1: enables, ISS

structural constituent of bone (molecular function, GO:0008147)
- BGLAP: enables, ISS

structural constituent of cytoskeleton (molecular function, GO:0005200)
- SPTBN1 (Spectrin beta chain, non-erythrocytic 1): enables, ISS

superoxide dismutase activity (molecular function, GO:0004784)
- SOD1 (Superoxide dismutase [Cu-Zn]): enables, ISS

thiocyanate peroxidase activity (molecular function, GO:0036393)
- LPO: enables, IDA PMID:10894086

transcription cis-regulatory region binding (molecular function, GO:0000976)
- HMGI-C: enables, ISS

transcription coactivator activity (molecular function, GO:0003713)
- PPARGC1A: enables, ISS

transcription corepressor activity (molecular function, GO:0003714)
- HMGI-C: enables, ISS

transmembrane receptor protein tyrosine kinase activity (molecular function, GO:0004714)
- KIT: enables, ISS

type 1 vasoactive intestinal polypeptide receptor binding (molecular function, GO:0031891)
- VIP: enables, ISS

type I transforming growth factor beta receptor binding (molecular function, GO:0034713)
- TGF beta: enables, ISS

type II transforming growth factor beta receptor binding (molecular function, GO:0005114)
- TGF beta: enables, ISS

type III transforming growth factor beta receptor binding (molecular function, GO:0034714)
- TGF beta: enables, ISS

urea channel activity (molecular function, GO:0015265)
- SLC14A1 (Urea transporter 1): enables, ISS

urea transmembrane transporter activity (molecular function, GO:0015204)
- SLC14A1: enables, ISS

ATP biosynthetic process (biological process, GO:0006754)
- TGF beta: involved in, ISS

C21-steroid hormone biosynthetic process (biological process, GO:0006700)
- CYP11A1: involved in, ISS

Fc receptor signaling pathway (biological process, GO:0038093)
- KIT: involved in, ISS

G protein-coupled receptor signaling pathway (biological process, GO:0007186)
- FSHB: involved in, ISS
- CXCR3: involved in, ISS
- CGA: involved in, ISS

Kit signaling pathway (biological process, GO:0038109)
- KIT: involved in, ISS

T cell differentiation (biological process, GO:0030217)
- KIT: involved in, ISS
- LEP (Leptin): involved in, ISS

T-helper 17 cell lineage commitment (biological process, GO:0072540)
- IL6 (Interleukin-6): involved in, ISS

absorption of visible light (biological process, GO:0016038)
- OPN1LW (Long-wave-sensitive opsin 1): involved in, ISS

acrosome reaction (biological process, GO:0007340)
- ACR: involved in, ISS

actin cytoskeleton organization (biological process, GO:0030036)
- KIT: involved in, ISS
- SPTBN1: involved in, ISS

actin polymerization or depolymerization (biological process, GO:0008154)
- GHRL: involved in, ISS

activation of adenylate cyclase activity (biological process, GO:0007190)
- ACR: involved in, ISS

activation of protein kinase C activity (biological process, GO:1990051)
- LEP: involved in, ISS

adenylate cyclase-activating G protein-coupled receptor signaling pathway (biological process, GO:0007189)
- VIP: involved in, ISS

adenylate cyclase-activating adrenergic receptor signaling pathway (biological process, GO:0071880)
- ADRB3: involved in, ISS

adenylate cyclase-inhibiting G protein-coupled receptor signaling pathway (biological process, GO:0007193)
- ADRB3: involved in, ISS

antibacterial humoral response (biological process, GO:0019731)
- LTF (Lactotransferrin): involved in, ISS
- LPO: involved in, IDA PMID:10894086

antifungal humoral response (biological process, GO:0019732)
- LTF: involved in, ISS in interaction with taxon 5476
- LPO: involved in, IDA PMID:10894086

apoptotic DNA fragmentation (biological process, GO:0006309)
- FOXL2: involved in, ISS

base-excision repair (biological process, GO:0006284)
- HMGI-C: involved in, ISS

binding of sperm to zona pellucida (biological process, GO:0007339)
- Q9MZB4: involved in, IDA PMID:11973347

bone growth (biological process, GO:0098868)
- LEP: involved in, ISS

bone morphogenesis (biological process, GO:0060349)
- LTF: involved in, ISS

brain development (biological process, GO:0007420)
- BGLAP: involved in, ISS

branching morphogenesis of an epithelial tube (biological process, GO:0048754)
- MT1MMP (Matrix metalloproteinase-14): involved in, ISS

calcium-mediated signaling (biological process, GO:0019722)
- DEFB1: involved in, ISS

cell chemotaxis (biological process, GO:0060326)
- KIT: involved in, ISS

cell migration (biological process, GO:0016477)
- MT1MMP: involved in, ISS

cell-cell junction organization (biological process, GO:0045216)
- TGF beta: involved in, ISS

cellular response to cold (biological process, GO:0070417)
- RBM3: involved in, IEP PMID:25544695

cellular response to diacyl bacterial lipopeptide (biological process, GO:0071726)
- TLR2 (Toll-like receptor 2): involved in, ISS

cellular response to heat (biological process, GO:0034605)
- IL1A: involved in, ISS

cellular response to insulin stimulus (biological process, GO:0032869)
- BGLAP: involved in, ISS

cellular response to leptin stimulus (biological process, GO:0044320)
- LEP: involved in, ISS

cellular response to low-density lipoprotein particle stimulus (biological process, GO:0071404)
- ITGB2 (Integrin beta-2): involved in, ISS

cellular response to oxidative stress (biological process, GO:0034599)
- PPARGC1A: involved in, ISS

cellular response to transforming growth factor beta stimulus (biological process, GO:0071560)
- TGF beta: involved in, ISS

cellular response to triacyl bacterial lipopeptide (biological process, GO:0071727)
- TLR2: involved in, ISS

cellular response to tumor necrosis factor (biological process, GO:0071356)
- CHI3L1: involved in, ISS

central nervous system development (biological process, GO:0007417)
- SPTBN1: involved in, ISS

central nervous system formation (biological process, GO:0021556)
- SPTBN1: involved in, ISS

cholesterol metabolic process (biological process, GO:0008203)
- CYP11A1: involved in, ISS

chondrocyte development (biological process, GO:0002063)
- BMPR-IB (Serine/threonine-protein kinase receptor): involved in, ISS
- BMPRIB (Serine/threonine-protein kinase receptor): involved in, ISS
- BMPR1B (Serine/threonine-protein kinase receptor): involved in, ISS
- D3K2V6 (Serine/threonine-protein kinase receptor): involved in, ISS
- B5AFX6 (Serine/threonine-protein kinase receptor): involved in, ISS

chondrocyte differentiation (biological process, GO:0002062)
- HMGI-C: involved in, ISS
- TGF beta: involved in, ISS

chondrocyte proliferation (biological process, GO:0035988)
- HMGI-C: involved in, ISS

cognition (biological process, GO:0050890)
- BGLAP: involved in, ISS

cold acclimation (biological process, GO:0009631)
- RBM3: involved in, IEP PMID:25544695

cytokine-mediated signaling pathway (biological process, GO:0019221)
- KIT: involved in, ISS

cytoskeleton organization (biological process, GO:0007010)
- KRT25: involved in, ISS

decidualization (biological process, GO:0046697)
- GHRL: involved in, ISS

defense response to Gram-negative bacterium (biological process, GO:0050829)
- DEFB1: involved in, ISS
- P84911: involved in, IDA PMID:16257555
- P84910: involved in, IDA PMID:16257555

defense response to Gram-positive bacterium (biological process, GO:0050830)
- DEFB1: involved in, ISS
- IL18: involved in, ISS
- P84911: involved in, IDA PMID:16257555
- P84910: involved in, IDA PMID:16257555

dendrite development (biological process, GO:0016358)
- GHRL: involved in, ISS

detection of mechanical stimulus involved in sensory perception of sound (biological process, GO:0050910)
- KIT: involved in, ISS

digestive tract development (biological process, GO:0048565)
- KIT: involved in, ISS

embryonic eye morphogenesis (biological process, GO:0048048)
- FOXL2: involved in, ISS

embryonic hemopoiesis (biological process, GO:0035162)
- KIT: involved in, ISS

endochondral bone morphogenesis (biological process, GO:0060350)
- BMPR-IB: involved in, ISS
- BMPRIB: involved in, ISS
- BMPR1B: involved in, ISS
- D3K2V6: involved in, ISS
- B5AFX6: involved in, ISS

endodermal cell differentiation (biological process, GO:0035987)
- HMGI-C: involved in, ISS

energy homeostasis (biological process, GO:0097009)
- PPARGC1A: involved in, ISS

epithelial to mesenchymal transition (biological process, GO:0001837)
- HMGI-C: involved in, ISS

erythrocyte differentiation (biological process, GO:0030218)
- KIT: involved in, ISS

erythropoietin-mediated signaling pathway (biological process, GO:0038162)
- KIT: involved in, ISS

establishment of skin barrier (biological process, GO:0061436)
- IL18: involved in, ISS

estrogen metabolic process (biological process, GO:0008210)
- FOXL2: involved in, NAS PMID:16720712

extracellular matrix assembly (biological process, GO:0085029)
- TGF beta: involved in, ISS

extraocular skeletal muscle development (biological process, GO:0002074)
- FOXL2: involved in, ISS

extrinsic apoptotic signaling pathway (biological process, GO:0097191)
- TGF beta: involved in, ISS

fat cell differentiation (biological process, GO:0045444)
- HMGI-C: involved in, ISS

female somatic sex determination (biological process, GO:0019101)
- FOXL2: involved in, ISS

glucose homeostasis (biological process, GO:0042593)
- BGLAP: involved in, ISS
- IL6: involved in, ISS

glutathione derivative biosynthetic process (biological process, GO:1901687)
- GSTP1: involved in, ISS

glycoprotein catabolic process (biological process, GO:0006516)
- MANBA: involved in, ISS

granulosa cell differentiation (biological process, GO:0060014)
- FOXL2: involved in, ISS

hematopoietic progenitor cell differentiation (biological process, GO:0002244)
- TGF beta: involved in, ISS

hepatocyte proliferation (biological process, GO:0072574)
- IL6: involved in, ISS

hepoxilin biosynthetic process (biological process, GO:0051122)
- GSTP1: involved in, ISS

heterochromatin formation (biological process, GO:0031507)
- HMGI-C: involved in, ISS

hormone biosynthetic process (biological process, GO:0042446)
- CYP17A1: involved in, ISS

host-mediated suppression of viral transcription (biological process, GO:0043922)
- HMGI-C: involved in, ISS

hyaluronan catabolic process (biological process, GO:0030214)
- TGF beta: involved in, ISS

hydrogen peroxide catabolic process (biological process, GO:0042744)
- LPO: involved in, IDA PMID:18191143; involved in, IDA PMID:27398304

immature B cell differentiation (biological process, GO:0002327)
- KIT: involved in, ISS

inflammatory response (biological process, GO:0006954)
- KIT: involved in, ISS
- CHI3L1: involved in, ISS

innate immune response in mucosa (biological process, GO:0002227)
- LTF: involved in, ISS

insulin secretion (biological process, GO:0030073)
- A7UMZ1 (Somatotropin): involved in, ISS
- A4GX98 (Somatotropin): involved in, ISS
- F8UL30 (Somatotropin): involved in, ISS
- Q2PQK5 (Somatotropin): involved in, ISS
- GH1 (Somatotropin): involved in, ISS
- GH (Somatotropin): involved in, ISS

insulin-like growth factor receptor signaling pathway (biological process, GO:0048009)
- IGF1: involved in, ISS

interleukin-18-mediated signaling pathway (biological process, GO:0035655)
- IL18: involved in, ISS

interleukin-6-mediated signaling pathway (biological process, GO:0070102)
- IL6: involved in, ISS

intestinal absorption (biological process, GO:0050892)
- LEP: involved in, ISS

intracellular signal transduction (biological process, GO:0035556)
- HMGI-C: involved in, ISS

lamellipodium assembly (biological process, GO:0030032)
- KIT: involved in, ISS

learning or memory (biological process, GO:0007611)
- BGLAP: involved in, ISS

leptin-mediated signaling pathway (biological process, GO:0033210)
- LEP: involved in, ISS

liver regeneration (biological process, GO:0097421)
- IL6: involved in, ISS

lung development (biological process, GO:0030324)
- MT1MMP: involved in, ISS
- CHI3L1: involved in, ISS

lysosome organization (biological process, GO:0007040)
- TMEM63A: involved in, ISS

mRNA catabolic process (biological process, GO:0006402)
- RIDA: involved in, ISS

mRNA destabilization (biological process, GO:0061157)
- RIDA: involved in, ISS

mRNA stabilization (biological process, GO:0048255)
- VIP: involved in, ISS

mast cell degranulation (biological process, GO:0043303)
- KIT: involved in, ISS

mast cell differentiation (biological process, GO:0060374)
- KIT: involved in, ISS

megakaryocyte development (biological process, GO:0035855)
- KIT: involved in, ISS

melanocyte adhesion (biological process, GO:0097326)
- KIT: involved in, ISS

melanocyte differentiation (biological process, GO:0030318)
- KIT: involved in, ISS

melanocyte migration (biological process, GO:0097324)
- KIT: involved in, ISS

mesenchymal cell differentiation (biological process, GO:0048762)
- HMGI-C: involved in, ISS

mesodermal cell differentiation (biological process, GO:0048333)
- HMGI-C: involved in, ISS

mesodermal-endodermal cell signaling (biological process, GO:0003131)
- HMGI-C: involved in, ISS

mitochondrial electron transport, NADH to ubiquinone (biological process, GO:0006120)
- MT-ND2: involved in, ISS

mitochondrial respiratory chain complex I assembly (biological process, GO:0032981)
- MT-ND2: involved in, ISS

multi-pass transmembrane protein insertion into ER membrane (biological process, GO:0160063)
- TMEM147: involved in, ISS

myoblast migration involved in skeletal muscle regeneration (biological process, GO:0014839)
- MSTN: involved in, ISS

necroptotic signaling pathway (biological process, GO:0097527)
- TNF (Tumor necrosis factor): involved in, ISS

negative regulation of D-glucose import across plasma membrane (biological process, GO:0046325)
- LEP: involved in, ISS

negative regulation of DNA binding (biological process, GO:0043392)
- HMGI-C: involved in, ISS

negative regulation of DNA-templated transcription (biological process, GO:0045892)
- HMGI-C: involved in, ISS
- TGF beta: involved in, ISS

negative regulation of apoptotic process (biological process, GO:0043066)
- IL4 (Interleukin-4): involved in, ISS
- IGF1: involved in, ISS
- LTF: involved in, ISS (occurs in osteoblast)
- HMGI-C: involved in, ISS
- GHRL: involved in, ISS
- PRL: involved in, ISS

negative regulation of appetite by leptin-mediated signaling pathway (biological process, GO:0038108)
- LEP: involved in, ISS

negative regulation of autophagy (biological process, GO:0010507)
- LEP: involved in, ISS

negative regulation of blood vessel endothelial cell migration (biological process, GO:0043537)
- TGF beta: involved in, ISS

negative regulation of bone development (biological process, GO:1903011)
- BGLAP: involved in, ISS

negative regulation of cell cycle (biological process, GO:0045786)
- TGF beta: involved in, ISS

negative regulation of cell growth (biological process, GO:0030308)
- TGF beta: involved in, ISS

negative regulation of cell population proliferation (biological process, GO:0008285)
- TGF beta: involved in, ISS

negative regulation of cell-cell adhesion mediated by cadherin (biological process, GO:2000048)
- TGF beta: involved in, ISS

negative regulation of chondrocyte proliferation (biological process, GO:1902731)
- BMPR-IB: involved in, ISS
- BMPRIB: involved in, ISS
- BMPR1B: involved in, ISS
- D3K2V6: involved in, ISS
- B5AFX6: involved in, ISS

negative regulation of coagulation (biological process, GO:0050819)
- PROC: involved in, ISS

negative regulation of double-strand break repair via nonhomologous end joining (biological process, GO:2001033)
- HMGI-C: involved in, ISS

negative regulation of endothelial cell proliferation (biological process, GO:0001937)
- GHRL: involved in, ISS

negative regulation of epithelial cell proliferation (biological process, GO:0050680)
- TGF beta: involved in, ISS

negative regulation of execution phase of apoptosis (biological process, GO:1900118)
- CXCR3: involved in, ISS

negative regulation of fat cell differentiation (biological process, GO:0045599)
- TGF beta: involved in, ISS

negative regulation of ferroptosis (biological process, GO:0110076)
- GSTP1: involved in, ISS

negative regulation of gene expression (biological process, GO:0010629)
- Pou5f1: involved in, ISS
- TGF beta: involved in, ISS

negative regulation of hyaluronan biosynthetic process (biological process, GO:1900126)
- TGF beta: involved in, ISS

negative regulation of inflammatory response (biological process, GO:0050728)
- GHRL: involved in, ISS
- PROC: involved in, ISS

negative regulation of insulin secretion (biological process, GO:0046676)
- GHRL: involved in, ISS

negative regulation of interleukin-1 beta production (biological process, GO:0032691)
- GHRL: involved in, ISS

negative regulation of interleukin-6 production (biological process, GO:0032715)
- GHRL: involved in, ISS

negative regulation of lipopolysaccharide-mediated signaling pathway (biological process, GO:0031665)
- LTF: involved in, ISS

negative regulation of macrophage cytokine production (biological process, GO:0010936)
- TGF beta: involved in, ISS

negative regulation of myoblast differentiation (biological process, GO:0045662)
- TGF beta: involved in, ISS

negative regulation of neuron apoptotic process (biological process, GO:0043524)
- PPARGC1A: involved in, ISS

negative regulation of osteoclast development (biological process, GO:2001205)
- LTF: involved in, ISS

negative regulation of osteoclast differentiation (biological process, GO:0045671)
- IL4: involved in, ISS

negative regulation of release of cytochrome c from mitochondria (biological process, GO:0090201)
- IGF1: involved in, ISS

negative regulation of single stranded viral RNA replication via double stranded DNA intermediate (biological process, GO:0045869)
- HMGI-C: involved in, ISS
